Organism: Homo sapiens
Source: Harmonizome dataset Sanger Dependency Map Cancer Cell Line Proteomics
Set type: cell line
Association: gene-cell line associations by differential expression of genes across cell lines
Measurement: protein expression by mass spectrometry

Higher abundance (97):
ACADSB, ACIN1, ACSL1, ADAMTS12, ADAR, ADO, AHCTF1, ARHGAP30, ASB6, ASPRV1, BAZ1B, BLTP2, BRD1, BTBD8, CADM4, CARMIL1, CDC5L, CDC73, CENPF, CHAMP1, CPSF1, CPSF2, CRACR2B, CRNKL1, CSTF3,
CTDSPL2, DENND5B, DHX9, DOCK9, EFNA1, EHMT1, ELAVL1, ERH, FH, FIP1L1, GPC4, HMGN1, HNRNPA0, HNRNPA1, HNRNPC, HNRNPU, KAT7, KHDRBS1, KHK, KIF18A, KIFBP, KRT1, KRT10, KRT9, LMNB1,
LOC105369345, LOC105373349, MATR3, MED21, MESTP4, MROH6, NCOA5, NT5DC2, NUP85, OTC, PER3, PHC2, PHIP, POGZ, POLDIP3, PTBP1, PYGL, RBM15B, RBM22, RBM25, RBM8A, RBMX, RNF2, RNF5, RPS6KB2,
SAFB2, SAMD1, SIM2, SLC17A5, SMARCA5, SRSF10, SRSF7, TFAP2D, TOP2B, TRA2A, TRA2B, TTN, TYSND1, UBAC1, VGF, VPS37C, WAC, WDR33, WIZ, ZC3H11A, ZMAT2, ZNF638

Lower abundance (99):
EIF2B1 IL6ST PMM2 HERPUD2 POLA1 GAS7 SERPINE2 CPNE2 SNX24 ZNF671 CHMP1A ZKSCAN2 SLC39A11 BCL2L11 MPLKIP ZBED1 FXYD3 CAV1 DNAJC5 SSH3 CD22 FUCA2 COBL SLC16A7 WDR47
PSMD11 DNAJB6 NUB1 RFC2 CD2BP2 FERMT3 CSNK2A1 GALE SRP54 DUSP3 AAMP MCRIP2 AMACR TXNDC9 PBDC1 USP15 TIMM22 UBE3C MAEA MAP4K4 DNAAF5 TTC7A MVD CSPG4 CAB39L
GOLGA1 METTL1 RAB30 RNF113A CHTF18 EVL WIPF2 UBE2Z NMD3 TSEN34 TJP3 PLEKHG4B OTUD6B EYA3 BAG3 SHC1 AK2 MED13 NKPD1 UBE2H VWA8 BCL10 PRMT3 BSDC1 COG4
PPCS TRIM32 PRPF18 RPS6KA1 MCAT MAP7D3 PIP5K1A DDHD2 RBFOX2 SDK1 NR2C2AP WDFY1 HSP90AB4P DCAF8 HDHD2 NUBP1 URB2 TRAFD1 TMEM40 SNX17 S100P AIRIM TRNT1 TTC9C

Set: NCI-H1048
cell line derived from Small Cell Lung Carcinoma Metastasis (Cell Model Passports, SIDM00654)
Link: https://cellmodelpassports.sanger.ac.uk/passports/SIDM00654
